OMIM Gene-Disease Associations
Organism: Homo sapiens
Source: Harmonizome
Disease- or phenotype-causing gene mutations for heritable human diseases or phenotypes curated from biomedical publications

## epilepsy, progressive myoclonic 2b (lafora)
Genes: NHLRC1

## epileptic encephalopathy, early infantile, 9
Genes: PCDH19

## mental retardation, x-linked, with short stature
Genes: MRSS

## {preterm premature rupture of the membranes, susceptibility to}
Genes: SERPINH1

## deafness, autosomal dominant 3b
Genes: GJB6

## {multiple self-healing squamous epithelioma, susceptiblity to}
Genes: TGFBR1

## {esophagitis, eosinophilic, 2}
Genes: EOE2

## hyperlipoproteinemia, type 1d
Genes: GPIHBP1

## {inflammatory bowel disease 1}
Genes: NOD2

## [blood group gil]
Genes: AQP3

## atrioventricular septal defect 4
Genes: GATA4

## dentin dysplasia, type ii
Dentin dysplasia type II (DD-II) is a rare mild form of dentin dysplasia (DD, see this term) characterized by normal tooth roots but abnormal primary dentition. (Orphanet Rare Disease Ontology, Orphanet_99791)
Genes: DSPP

## gallbladder disease 1
Genes: ABCB4

## aneurysm, intracranial berry, 4
Genes: ANIB4

## split-hand/foot malformation with long bone deficiency 2
Genes: SHFLD2

## congenital disorder of glycosylation, type is
Genes: ALG13

## cutaneous telangiectasia and cancer syndrome, familial
Genes: ATR

## ceroid lipofuscinosis, neuronal, 8
Genes: CLN8

## spastic ataxia 1, autosomal dominant
Genes: VAMP1

## nephropathy with pretibial epidermolysis bullosa and deafness
Genes: CD151

## mast syndrome
A hereditary spastic paraplegia associated with dementia. (Human Disease Ontology, DOID_0060245)
Genes: SPG21

## robinow syndrome, autosomal recessive
Genes: ROR2

## epileptic encephalopathy, early infantile, 1
Genes: ARX

## ?complement factor b deficiency
Genes: CFB

## ?antiphospholipid syndrome, familial
Genes: ATPLS

## atrial septal defect 7, with or without av conduction defects
Genes: NKX2-5

## deafness, autosomal recessive 1a
Genes: GJB2

## myeloid leukemia, acute, m4/m4eo subtype, somatic
Genes: CBFB

## brown-vialetto-van laere syndrome 1
Genes: SLC52A3

## {obesity, susceptibility to, bmiq18}
Genes: MRAP2

